microRNA set: clathrin-coated vesicle membrane (GO:0030665)
Species: Mus musculus
Database: miEAA, GO Annotations indirect mature

microRNAs (26):
mmu-miR-10a-5p, mmu-miR-10b-5p, mmu-miR-1195, mmu-miR-124-3p, mmu-miR-15a-5p, mmu-miR-181a-5p, mmu-miR-290a-5p, mmu-miR-292a-5p, mmu-miR-298-5p, mmu-miR-3069-5p, mmu-miR-3089-5p, mmu-miR-339-5p, mmu-miR-340-5p, mmu-miR-34a-5p, mmu-miR-34b-5p, mmu-miR-34c-5p, mmu-miR-449a-5p, mmu-miR-449b, mmu-miR-449c-5p, mmu-miR-5135, mmu-miR-665-3p, mmu-miR-709, mmu-miR-743a-3p, mmu-miR-743b-3p, mmu-miR-804,
mmu-miR-9-5p
